Gene list: GOBP_REGULATION_OF_PHOSPHORUS_METABOLIC_PROCESS
Species: Mus musculus
Database: MSigDB 2026.2.Mm, GO biological process
Description: regulation of phosphorus metabolic process
Exact source: GO:0051174

Members (179):
Abca2, Abca3, Acsl3, Actn3, Adcy10, Adcyap1r1, Adgrf5, Adora2b, Aldob, Amdhd2, Antkmt, Apoc1, Apoc2, App, Arf1, Arl2, Arnt, Arrb1, Atp5if1, Atpsckmt, Avpr1b, Bckdk, Bcl2l1, Bend3, Bscl2,
Capn2, Cbfa2t3, Cd244a, Chp1, Chrm5, Ddit4, Dgkh, Dnajc19, Dnajc30, Dnm1l, Eif6, Eno1, Enpp7, Entpd1, Ep300, Erbb4, Esrrb, Fabp3, Fam20c, Fbp1, Fdx1, Fgfr1, Fgfr4, Fis1, Flcn,
Gapdhs, Gck, Git1, Gnb3, Gpd1, Gper1, Grk2, Grpel2, Guca1a, Hdac4, Hif1a, Hnf1a, Hpca, Hsd11b1, Htr2a, Htr2b, Htr2c, Idh1, Ier3, Ifng, Igf1, Il3, Il4, Ins1, Ins2,
Insr, Jmjd8, Lacc1, Ldlr, Lhcgr, Lpcat1, Lpin1, Macroh2a1, Map2k1, Mas1, Me1, Me2, Mfsd2a, Mir1a-1, Mir1a-2, Mlst8, Mlxipl, Mtch2, Mtmr1, Mtmr2, Mtmr3, Mtmr9, Mtor, Myc, Myh9,
Myog, Ncor1, Ndufc2, Nqo1, Nr1h4, Ntsr1, Nupr1, Ogt, P2rx7, P2ry1, P2ry6, Parp1, Pcx, Pdgfa, Pdgfb, Pdk1, Pdk2, Pdk3, Pdk4, Pdp1, Pdpr, Pfkfb1, Pgk1, Phb2, Pid1,
Pitpnm1, Pitpnm2, Pla2g5, Pla2g6, Plcd1, Plch2, Plek, Pou1f1, Ppara, Ppargc1a, Ppp2ca, Prkaa1, Prkaa2, Prkaca, Prkag1, Prkag2, Prkag3, Prkcd, Prkg1, Prkn, Prxl2c, Psen1, Ptafr, Pth, Pth1r,
Rab38, Rd3, Rptor, Scarb1, Scp2, Sirt4, Sirt6, Slc25a12, Slc2a6, Slc4a1, Slc4a4, Snca, Spata18, Sphk2, Src, Stat3, Tafazzin, Tigar, Tmsb4x, Tpk1, Trem2, Trex1, Trim63, Trp53, Tspo,
Uchl1, Vcp, Zbtb20, Zbtb7a
